BCPAP
Homo sapiens, Harmonizome dataset CCLE Cell Line Gene CNV Profiles

Human papillary thyroid carcinoma derived cell line. (BRENDA Tissue and Enzyme Source Ontology, BTO_0004736)

Set type: cell line
Association: gene-cell line associations by copy number variation of gene across cell lines
Measurement: copy number variation by microarray

High copy number (943):
CYB5R4, MCC, BCAS1, CA10, SPMIP9, EIF2AK3, FOXI3, ANKRD36BP2, MIR4436A, RPIA, HERC2P10, SLC9A1, RPA2, ZDHHC18, SFN, PIGV, ARID1A, FAM76A, IFI6, STX12, SCARNA1, PPP1R8, GPN2, GPATCH3, SPATA17,
PTAFR, RNU11, GMEB1, NR0B2, NUDC, KDF1, SNHG12, SNORA44, SNORD99, SNORA61, SNORA16A, RAB42, FGR, TAF12, MED18, SMPDL3B, PHACTR4, XKR8, THEMIS2, DNAJC8, YTHDF2, TRNAU1AP, TRNP1, TENT5B, RCC1,
SNHG3, TMEM200B, ATP5IF1, SRSF4, SESN2, EPB41, AHDC1, MIR1976, RPS6KA1, HMGN2, MLLT10P1, EYA3, OPRD1, GUSBP1, PTPRU, MIR663B, ANKRD30BL, MECR, WDTC1, FRG1BP, RPL21P28, PDIK1L, SELENON, LOC646471, MTFR1L,
PAQR7, AUNIP, MIR3917, SLC30A2, TRIM63, LDLRAP1, STMN1, EXTL1, PAFAH2, MAN1C1, LOC644961, DHDDS, LIN28A, TLDC2, SAMHD1, FAM110D, ZNF593, CATSPER4, CNKSR1, SH3BGRL3, CEP85, MATN1-AS1, MATN1, SYTL1, FCN3,
CD164L2, MAP3K6, TMEM222, GPR3, MACO1, CD52, UBXN11, CRYBG2, ZNF683, GLDC, CHRFAM7A, MROH8, RUNX3, MIR4420, LAPTM5, PEF1, COL16A1, PCDH15, LDC1P, MAFB, SDC3, HTR1D, ID3, E2F2, CLIC4,
SERINC2, LOC339568, RPL11, ELOA, ELOA-AS1, PITHD1, HMGCL, LYPLA2, GALE, FUCA1, RHCE, MDS2, HNRNPR, SRC, MIR378F, CNR2, LINC01226, RBL1, SACK1D, DSN1, TINAGL1, HCRTR1, PPP1R16B, MIR4254, SNORD103C,
SNORD103B, SNORD103A, RAB5IF, TGIF2, SLA2, TGIF2-RAB5IF, MYL9, NKAIN1, SNRNP40, DMAC1, SLC32A1, ACTR5, NDRG3, ZCCHC17, WFDC8, FAM229A, MARCKSL1, TSSK3, BSDC1, LOC100287792, SPINT3, EPPIN-WFDC6, EPPIN, WFDC6, MTCL2,
IL22RA1, IFNLR1, NIPAL3, RCAN3AS, RCAN3, STPG1, MIR4684, EPHA8, LCK, GRHL3, C1QB, LOC284632, C1QA, C1QC, MIR4253, EPHB2, TEX46, MIR3115, KDM1A, LUZP1, TCEA3, ASAP3, DHX35, BPIFA2, FABP3,
MAPRE1, ZNF436, ZNF436-AS1, RPN2, MANBAL, GHRH, BPIFB6, BPIFB2, WFDC3, KPNA6, ALPL, SPATA25, ZSWIM1, NEURL2, DNTTIP1, UBE2C, WFDC11, WFDC10A, WFDC9, TNNC2, ZSWIM3, LINC00489, CTSA, PCIF1, PLTP,
ACOT8, SNX21, WFDC13, WFDC10B, BPIFB3, BPIFB4, SRRM1, ADGRB2, BLCAP, NNAT, WFDC2, BPIFA3, BPIFA1, BPIFA4P, DNMT3B, ARHGAP40, VSTM2L, ADIG, ZBTB8B, CSMD2-AS1, HMGB4, HDAC1, WNT4, SYF2, MTMR9LP,
FAM167B, TMEM234, DCDC2B, EIF3I, IQCC, CCDC28B, TMEM50A, TXLNA, PUM1, ZBTB40, RAP1GAP, SRSF10, PNRC2, TMEM39B, TTI1, C1orf94, BPIFB1, KHDRBS1, USP48, LOC100506801, CTNNBL1, KIAA1755, ECE1, SLC35H1, CDH22,
SYS1-DBNDD2, DBNDD2, TP53TG5, SYS1, MMP9, BPI, RPRD1B, CD40, ZNF334, ZNF663P, OCSTAMP, ELMO2, MKRN7P, PIGT, MYOM3, EMILIN3, LPIN3, PLCG1, FNDC5, S100PBP, LBP, TGM2, SPINT4, TSLIG1, NCMAP,
SLC13A3, TP53RK, SLC2A10, COMMD7, MIR4755, MIR548AC, CDK5RAP1, SUN5, SFPQ, NHSL3, YARS1, SYNC, RBBP4, C1orf216, CLSPN, NCDN, KIAA0319L, FAM43B, LINC01141, MUL1, CAMK2N1, EIF2S2, MATN4, RBPJL, SDC4,
SPOCD1, MIR3605, PLA2G2F, HP1BP3, SH2D5, KIF17, PINK1, DDOST, ZNF341, ZNF335, ZBTB8A, OSER1-DT, OSER1, JPH2, LOC100288637, ROMO1, LOC149950, TMEM54, HPCA, AAR2, C20orf203, SNTA1, R3HDML, TRIM62, AK2,
AZIN2, CHMP4B, NECAB3, ACTL10, C20orf144, E2F1, CBFA2T2, TOP1, RALY, TOMM34, SNHG11, STK4-DT, SNORA71B, SNORA71E, SNORA71A, SNORA71D, SNHG17, SNORA71C, SNORA60, PABPC1L, YWHAB, PLA2G2D, PLA2G2E, OTUD3, PLA2G2A,
PLA2G5, EIF4G3, LDLRAD2, TFAP2E, PSMB2, ZNF362, AGO4, ZMYM4, PTP4A2, RIMS4, SPAG4, KCNK15, CCN5, CPNE1, VWA5B1, RBM12, UBXN10, PLA2G2C, PHC2, GPX7, ZSCAN20, SLC12A5, PADI4, DMRTA2, PADI6,
RCC2, GDAP1L1, CSMD2, RALGAPB, L3MBTL1, SGK2, FITM2, LINC01260, NBPF3, IFT52, RNF19B, ADA, PKIG, GTSF1L, MYBL2, EPB41L1, NORAD, SLPI, SRSF6, MIR3646, GJB4, GJB5, OR52N1, RNF11, C1orf185,
HSPG2, RNF186, TSPYL3, PLAGL2, WFDC5, KCNS1, STK4, CHD6, SCAND1, AKR7A2, POFUT1, EPS15, FER1L4, CDA, KLHDC7A, TTPAL, SERINC3, SHISAL2A, AGO1, NFS1, HTR6, PRPF38A, ORC1, CC2D1B, NBL1,
WASF2, TMCO4, HNF4A, OSBPL9, ERGIC3, MIR186, ZRANB2, ZRANB2-AS1, IGSF21, PADI1, ACTL8, WFDC12, PI3, SEMG2, SEMG1, NCOA5, GJB3, GJA4, COA7, ZYG11B, UBR4, RBM39, ZYG11A, SDHB, SLC66A1,
TRABD2B, KIF3B, RSRP1, CNBD2, NOL4L, ZFYVE9, MICOS10, MICOS10-NBL1, CDKN2C, TTC39A, EMC1, AKR7A3, LOC100506730, MRTO4, NRDC, MIR761, COL8A2, TEKT2, ADPRS, DLGAP4, CYP4A11, ASXL1, PADI2, ZMYM1, TMEM35B,
LOC653160, ALDH4A1, MIR4695, TAS1R2, CYP4X1, TUT4, DMRTB1, SLC25A3P1, ARHGEF10L, PXMP4, AGO3, CPLANE2, ARHGEF19, ECHDC2, PODN, TXNDC12, BTF3L4, KTI12, RAB3B, ZHX3, AKR7L, GSTA2, MAP7D1, TRAPPC3, SACK1C,
EIF6, MMP24, CYP4Z2P, PTGER3, CYP4B1, HCK, TM9SF4, MIR3616, SLC1A7, ZMYM6, GDF5, CYP4A22, UQCC1, CYP4Z1, CCM2L, TOX2, SPATA21, FOXD2-AS1, FOXD2, FOXE3, CMPK1, LINC01134, CEP250, TAL1, PDZK1IP1,
LINC00853, STIL, PAX7, ELAVL4, SMIM1, GFOD3P, CCDC27, DFFB, LRRC47, C1orf174, CEP104, UQCRHL, DEFB115, DEFB116, SCP2, FAAHP1, C20orf173, SLC5A9, SKINT1L, MAP1LC3A, PROCR, EDEM2, TMEM51-AS1, MIR644A, TEX38,
EFCAB14-AS1, EFCAB14, DYNLRB1, CPT2, CZIB, MAGOH, LOC284661, CAPZB, DEFB122, DEFB121, DEFB123, PRDM2, XKR7, CTRC, CASP9, CELA2B, CELA2A, EFHD2, SZRD1, NECAP2, DEFB124, PDPN, LINC00028, REM1, DLGAP3,
SMIM12, TP53INP2, TPRG1L, WRAP73, DEFB118, DEFB119, LOC400736, TP73, PADI3, HMGB3P1, NDC1, SLC25A34, FBLIM1, TMEM82, FBXO42, ATPAF1, ASIP, ACSS2, BEND5, MYH7B, MIR499B, MIR499A, GSS, KNCN, MKNK1-AS1,
DMBX1, MKNK1, MOB3C, LINC01346, AJAP1, LOC100507564, MIR4689, NSUN4, FAAH, DFFA, CORT, CENPS-CORT, CENPS, EPHA2, IFFO2, AGMAT, CSF3R, DNAJC16, MCTS2, PHF20, ZBTB17, MIR548O2, SPEN, MIR4417, ZRANB2-DT,
HM13-AS1, AHCY, HM13, TMEM69, PRAMEF16, LRRC38, PIGU, NCOA6, MIR551A, LRP8, SRARP, PDRG1, HPDL, TOE1, MUTYH, KDM3A, VAMP3, UTS2, PER3, CCDC17, NASP, RPS15AP10, GPBP1L1, PRDX1, MMACHC,
CCDC163, MIR3193, ID1, RBP7, TARDBP, MASP2, CIROZ, ALG6, DLEU2L, ITGB3BP, SPEN-AS1, ACOT7, ANGPTL7, MTOR-AS1, DIO1, UBIAD1, IFT25, ITCH, UQCRH, TSPAN1, LRRC41, POMGNT1, LURAP1, OR52N5, RAD54L,
SLC35D1, PIN1P1, DDI2, TRPC4AP, ANO3, CFAP107, EVA1B, MNMIP1, THNSL2, PRAMEF12, MFAP2, ANKRD13C-DT, LRRC40, MORC4, AADACL4, PRAMEF1, DRAXIN, FBXO6, MAD2L2, FBXO2, DISP3, LINC01144, TESK2, YIPF1, MIR4632,
PRAMEF17, MIR4422, PGM1, AADACL3, INSL5, CHMP3, DYNLT5, MIR34A, GLIS1, GGT7, MTOR, SRM, EXOSC10, PRAMEF14, PRAMEF9, PRAMEF15, PLOD1, MIIP, MFN2, GPR157, FOXD3, LRRC7, GPR153, HES3, ICMT,
RNF207, MIR4255, TNFRSF9, PARK7, CASZ1, RPL22, PGD, CHD5, IL23R, TTLL9, AKR1A1, KIAA2013, IL12RB2, NMNAT1, STK40, FAF1, HECTD3, UROD, ZSWIM5, LINC00466, KLHL27, DHRS3, AGTRAP, MTHFR, C1orf141,
TNFRSF8, ATP13A2, ERRFI1, SERBP1, PEX14, THRAP3, MIER1, LSM10, MRPS15, DNAI4, KRCC1, MIR4780, SMYD1, FABP1, TMEM53, MIR5584, ACOT11, LOC90784, ANKRD13C, DEPDC1, RPE65, CTH, FBXO44, RAVER2, DUSP15,
MIR3671, MIR101-1, MIR4779, MRPL35, RNU6-48P, LOC100507634, FOXS1, TNFRSF1B, MYLK2, PRKAA2, MIR3117, PRAMEF19, LOC391003, HSPB7, RNF103, PLPP3, DNAJC6, ATG4C, SLC2A5, SLC2A7, GRIK3, KCNAB2, COX4I2, LOC100131496, UBE4B,
LZIC, CTNNBIP1, KDM4C, EIF2B3, CYB5R5, MRPL37, MIR4781, CDCP2, TMEM201, CLCN6, TTC4, NPPA-AS1, NPPB, NPPA, EFCAB7, ANGPTL3, NTSR1, SNORD94, OSCP1, HES2, MIR4252, ESPN, FHAD1, TMEM59, KIF2C,
SNORD38A, SNORD46, SNORD38B, RPS8, SNORD55, BEST4, LDLRAD1, PLK3, BTBD19, DYNLT4, AK4, MIR1262, SRSF11, DIRAS3, LINC00029, LINC01056, CD8A, CD8B, WLS, BCL2L1, IMMT, C8B, ST3GAL5, PTCH2, MIR5095,
LINC00494, RNF220, FYB2, SLC45A1, LEPROT, ZC3H12A, TPX2, USP24, CA6, MIR5581, MEAF6, FAM131C, CLCNKB, OMA1, MROH7, TACSTD2, MROH7-TTC4, TCEANC2, SSBP3, PRAMEF11, CLCNKA, GADD45A, LINC00659, OGFR, MRGBP,
DOCK7, USP1, COL9A3, DPH3P1, TCFL5, L1TD1, BHLHE23, PCMTD2, CROCCP3, DIDO1, GID8, HAR1B, SLC17A9, PTCD3, KANK4, HAR1A, NOL9, FAM151A, PLEKHG5, TAS1R1, ZBTB48, KLHL21, TNFRSF25, VPS13D, GNG12-AS1,
KLF17, THAP3, PHF13, LITATS1, ARMH1, LINC00339, PARS2, PTPRD, MYSM1, GNG12, PRDM16-DT, CSE1L, ACTRT2, REEP1, C8A, HELZ2, DNAJC11, SGIP1

Low copy number (800):
LINC00472, RNF133, RNF148, LINC00701, TRIQK, LINC01122, CADPS2, CGN, MIR554, TNFAIP8L2-SCNM1, VPS72, SEMA6C, TIPE2, PI4KB, SCNM1, LYSMD1, ZNF687, RFX5, TMOD4, PSMD4, PIP5K1A, SELENBP1, ANXA9, C1orf56, BNIPL,
MINDY1, MLLT11, CDC42SE1, GABPB2, APOL4, PLEKHO1, CTSK, FALEC, CTSS, ENSA, TARS2, MIR4257, ECM1, ADAMTSL4, MCL1, GOLPH3L, PRPF3, H2AC20, H2AC21, SV2A, H2BC21, BOLA1, MTMR11, SF3B4, OTUD7B,
CERS2, RIIAD1, CELF3, OAZ3, LINGO4, LOC100132111, THEM5, C2CD4D, THEM4, S100A11, S100A10, RPTN, TCHHL1, H2BC20P, NBPF10, POGZ, CYCSP52, ETV3, ETV3L, INSRR, SH2D2A, FCRL4, CRABP2, MRPL24, ISG20L2,
METTL25B, PRCC, HDGF, CD1C, CD1A, LOC646268, NES, BCAN, MSN, GLRA4, FLG, SETDB1, SEC22B, HORMAD1, RPRD2, ANP32E, C1orf54, CIART, CA14, APH1A, LTAP1, MIR190B, CFAP141, RPS27, SLC39A1,
CRTC2, RAB13, CREB3L4, JTB, FCRL5, MRPL9, TUFT1, TCHH, GPHRB, GJA8, PDIA3P1, PRKAB2, HYDIN2, CHD1L, PRUNE1, CD5L, FCRL2, FCRL1, FCRL3, LRRC71, MIR765, ARHGEF11, OR10K2, CD1B, MIR9-1,
MIR9-1HG, GPATCH4, TTC24, NAXE, RHBG, HAPLN2, BGLAP, TSACC, PAQR6, GLMP, VHLL, TMEM79, SMG5, CCT3, FLG2, CRNN, HRNR, GNRHR2, RBM8A, PEX11B, VPS45, HJV, ITGA10, TXNIP, ANKRD34A,
POLR3GL, LIX1L, CRCT1, LCE5A, IL6R, HAX1, NPR1, ILF2, S100A5, S100A4, S100A6, S100A3, S100A2, S100A13, S100A1, CHTOP, S100A16, S100A14, SLC27A3, GATAD2B, DENND4B, LCE2D, LCE3A, DNM3OS, MIR214,
MIR3120, MIR199A2, VAMP4, MYOC, METTL13, PIGC, NOTCH2NLA, TPM3, TDRKH, MIR5087, ACP6, MRPS21, FMO5, PSMB4, NTRK1, PEAR1, OR6N2, OR6K6, OR6N1, OR6K2, MEF2D, OR10T2, OR10K1, OR10R2, CD1E,
OR10Z1, OR10X1, OR6P1, CD1D, PMF1-BGLAP, PMF1, IQGAP3, KPRP, LCE2A, LCE1F, LCE4A, SNX27, OR6K3, NUDT17, PIAS3, POLR3C, CD160, GPHRA, PRR9, LELP1, SPRR2C, SPRR2F, SPRR2G, S100A12, S100A8,
S100A7A, S100A7P3, S100A7, PGLYRP4, PGLYRP3, LORICRIN, SDHC, CFAP126, MPZ, GORAB, FMO6P, FMO2, TOP1P1, ATP8B2, AQP10, UBAP2L, SELE, PRRX1, TNFSF4, TNFSF18, PRDX6, LOC730159, ANKRD45, KLHL20, FMO3,
MIR1295B, MIR1295A, FASLG, SUCO, C1orf105, METTL18, NUP210L, SNORD44, SNORD81, SNORD47, ZBTB37, SNORD77, GAS5, SNORD80, SNORD74, SNORD78, SNORD76, SNORD79, SNORD75, GAS5-AS1, MIR557, AIM2, IFI16, LCE1A, LCE1B,
IVL, SMCP, LCE6A, SPRR2A, SPRR2B, SPRR2E, SPRR1A, SPRR1B, SPRR4, SPRR2D, SPRR3, LOC728989, FIRRM, RHOBTB1, MNDA, SCYL3, OCLM, ODR4, TPR, PRG4, ANKRD35, RNF115, FCRLA, FCRLB, DUSP12,
RPL31P11, PDZK1, PTGS2, LCE1C, USF1, ARHGAP30, B4GALT3, NIT1, DEDD, USP21, UFC1, NECTIN4, PPOX, TSTD1, PFDN2, KLHDC9, NDUFS2, APOA2, PCP4L1, FCER1G, TOMM40L, MIR5187, NR1I3, ADAMTS4, PRRC2C,
LINC01133, OR10J3, CFAP45, DUSP23, OR10J1, CRP, VSIG8, ACKR1, CADM3-AS1, CADM3, SNAPIN, LCE2B, CENPL, CREG1, SELL, RC3H1, RORC, MAEL, POGK, TADA1, ILDR2, MPC2, TIPRL, SFT2D2, ANKRD36BP1,
LOC100505918, ITLN1, ITLN2, GJA5, XCL2, XCL1, FMO4, PIGM, KCNJ10, ATP1A2, PEA15, SUMO1P3, DCAF8, NHLH1, CASQ1, NCSTN, SPTA1, SLAMF7, LY9, SLC25A44, SEMA4A, PDC, FMO1, ITGAE, PYHIN1,
BCL9, LCE3D, FMO9P, ADCY10, MIR3121, FLJ23867, STX6, LINC01699, IER5, GS1-279B7.1, IVNS1ABP, F11R, LINC01142, EDEM3, RNF2, TRMT1L, APCS, OR10J5, LCE3E, CHRNB2, TAGLN2, FCRL6, IGSF9, DARS2, SLC9C2,
RCSD1, KRTCAP2, THBS3, MUC1, MIR92B, MTX1, PMVK, TRIM46, MIR4258, CKS1B, PYGO2, SHC1, PBXIP1, EFNA4, ZBTB7B, DCST1, ADAM15, LOC100505666, EFNA3, DCST2, RGS4, DPP10, SLC19A2, RGS5, BLZF1,
CCDC181, SERPINC1, PEX19, MYO19, LOC100505795, TSEN15, GPA33, TBX19, STYXL2, SSR2, SCARNA4, MIR3119-2, NTMT2, MIR3119-1, KCNJ9, IGSF8, SLAMF6, CD84, SNORA80E, RIT1, RXFP4, KHDC4, ARHGEF2, COPA, LCE2C,
DPT, LOC440700, MIR3658, FAM78B, MIR921, TOR3A, MIR555, RUSC1-AS1, RUSC1, CLK2, SCAMP3, ENTREP3, FDPS, HSD17B7, MIR556, C1orf226, SPATA46, UHMK1, MIR4654, SYT11, LHX4-AS1, TOR1AIP2, CEP350, ACBD6, SHCBP1L,
RGS8, POU5F1P4, ATF6, PLA2G4A, SMCO2, PKLR, HCN3, C1orf21, TDRD10, UBE2Q1, FCER1A, SHE, SNHG28, SLAMF8, RASAL2-AS1, EFNA1, LENEP, FLAD1, NUF2, CD247, F5, LMX1A, SMG7-AS1, NCF2, APOBEC4,
SMG7, ARPC5, COLGALT2, GPR161, RAB25, LAMTOR2, POU2F1, MEX3A, UBQLN4, ATP1B1, LINC00626, SLAMF1, GON4L, GBA1, TMCO1, CCDC190, OR6Y1, GPR52, FAM20B, ASH1L-AS1, NBPF14, SH2D1B, OLFML2B, KPLCE, ZNG1A,
VLDLR, PUM3, KCNV2, VLDLR-AS1, QSOX1, MR1, RNASEL, ZNF648, DHX9, LOC284648, MRPS14, ASH1L, MSTO1, SPATA45, LOC100506023, YY1AP1, SEC16B, ADAR, PLEKHA6, SLC50A1, DPM3, HSPA6, RGL1, FCGR2A, LMNA,
VANGL2, GBA1LP, HMCN1, ANGPTL1, NPHS2, UAP1, KIAA0040, PFKFB3, LINC00624, RGS16, TOR1AIP1, RGSL1, LINC00272, GLUL, TEDDM1, TNN, LAMC1, SCARNA3, ARNT, LOC730102, MIR488, MPZL1, KCNN3, TEX35, MIR4424,
C1orf220, SLAMF9, RALGPS2, CACYBP, DCAF6, DNM3, SELP, RXRG, ALDH9A1, S100A9, LAMC2, KIRREL1, NPL, KIAA1614, DOCK8-AS1, H3C13, FCGR1A, FAM163A, LHX4, CACNA1E, CD244, LRRC52, KIFAP3, CCZ1B, BRINP2,
MGST3, DMRT2, INTS3, PBX1, DDR2, ANKRD36B, PPIAL4E, NOS1AP, CT45A1, LOC400794, PAPPA2, DMRT3, PARD3B, RASAL2, MROH9, RFX3, ABL2, ASTN1, DMRT1, BET1, GNG11, NMNAT2, FZD1, CD48, TFPI2,
MIR4652, MIR489, MIR653, HEPACAM2, CASD1, PEG10, SGCE, COL1A2, TDRD5, CYP51A1, GNGT1, MTERF1, SAMD9L, SAMD9, VPS50, GATAD1, MGC16142, RBM48, PEX1, FAM133B, COP1, LRRD1, KRIT1, ASNS, MGC72080,
HGF, DPY19L2P4, CLDN12, CALCR, PDK4, PON2, ASB4, SRI, STEAP4, TEX47, AKAP9, ZNF655, ZNF394, ZKSCAN5, ZBED8L, CT45A2, ANKIB1, CT45A3, TMEM225B, ZSCAN25, STEAP1, GNAT3, RNY4, MIR591, SEM1,
DLX5, PON3, PON1, DLX6, DLX6-AS1, SDHAF3, TP53TG1, ABCB4, TMEM243, GRM3, CDK6, SLC25A40, DBF4, MIR3609, TMEM130, MYH16, NPTX2, KPNA7, ATP5MF, ARPC1B, PTCD1, BUD31, PDAP1, TAC1, ZNF789,
SMURF1, CYP3A5, CYP3A7, CYP3A7-CYP3A51P, STEAP2, GNAI1, SEMA3C, OCM2, NIBAN1, CROT, PPP1R9A, LOC100506136, XPR1, BRI3, BHLHA15, FCGR3A, CPSF4, ATP5MF-PTCD1, SWT1, ELAPOR2, DMTF1, CFAP69, CD36, NBPF15, ABCB1,
BAIAP2L1, TECPR1, TRIM4, OR2AE1, GJC3, ARPC1A, HSPA7, FCGR2C, UCK2, CCT6A3P, YWHAEP1, GTPBP10, SLC25A13, TRRAP, RUNDC3B, ZSCAN21, ZKSCAN1, ZNF3, AZGP1P1, AZGP1, CYP3A43, MIR5692C2, CYP3A4, FCGR3B, ZNF117,
ERV3-1, ZNF273, DAP3, ZNF680, LOC641746, ZNF107, FCGR2B, SEMA3A, MAGI2-AS2, GPC2, PVRIG, COPS6, LAMTOR4, MIR4658, GAL3ST4, STAG3, MBLAC1, CNPY4, TRAPPC14, CASTOR3P, LOC100287704, ADCK2, NDUFB2-AS1, NDUFB2, MKRN1,
GUSB, SNORA22, CCT6A2P, VKORC1L1, MSTO2P, LINC01005, SEMA3D, ZNF735, ZNF138, ZNF736, LINC00174, ZNF733P, TAF6, SPDYE3, DENND2A, GLIS3, KDM7A-DT, PHTF2, TMEM60, TMEM248, SBDS, ZNF727, MAGI2-AS3, LOC493754, SOAT1
